lateral cell cortex
Dictyostelium discoideum, Gene Ontology annotations

The region directly beneath the plasma membrane of the lateral portion of the cell.

Identifier: GO:0097575
Parent terms: is a cell cortex region; part of lateral part of cell
Aspect: cellular component
Evidence codes: IDA direct assay

Genes annotated directly (1):
- abpC (actin binding protein): located in, IDA (existence overlaps chemotaxis to cAMP) PMID:28124777
